GO term: regulation of polarized epithelial cell differentiation
Species: Bos taurus
Database: Gene Ontology annotations
Description: Any process that modulates the frequency, rate or extent of polarized epithelial cell differentiation.
Identifier: GO:0030860
Parent terms: is a regulation of epithelial cell differentiation; is a regulation of animal organ morphogenesis
Regulates: regulates polarized epithelial cell differentiation
Aspect: biological process
Evidence codes: IEA electronic annotation

Genes annotated directly (1):
- AJAP1 (adherens junctions associated protein 1): involved in, IEA
